tRNA pseudouridine(38/39) synthase activity
Rattus norvegicus, Gene Ontology annotations

Catalysis of the reaction: uridine(38/39) in tRNA = pseudouridine(38/39) in tRNA. Modifies uridine(38) and/or uridine(39) in tRNA.

Identifier: GO:0160154
Parent terms: is a tRNA pseudouridine synthase activity
Aspect: molecular function
Evidence codes: IEA electronic annotation; ISO sequence orthology

Genes annotated directly (1):
- Pus3 (pseudouridine synthase 3): enables, IEA; ISO
